Phenotype: mitotic interphase
Species: Drosophila melanogaster
Database: FlyBase phenotype annotations (phenotypic class, or the anatomical structure affected)

Genes whose perturbation gives this phenotype (5):
- CycB (Cyclin B): CycB<+t10> (embryonic cycle 13) PMID:17151243; CycB<+t10> (embryonic cycle 11) PMID:17151243; CycB<+t10> (embryonic cycle 10) PMID:17151243; 2 more
- mei-41 (meiotic 41): mei-41<D3> (embryonic cycle 13, maternal effect) PMID:10209095; mei-41<D3> (embryonic cycle 12, maternal effect) PMID:10209095
- eIF4E1 (eukaryotic translation initiation factor 4E1): eIF4E1<Scim-a> PMID:11290718; eIF4E1<Scim-b> PMID:11290718
- Wee1 (Wee1 kinase): Wee1<ES1> (maternal effect) PMID:15589158
- Scim25: Scim25<1> PMID:11290718
